Organism: Homo sapiens
Source: Rat Genome Database disease ontology annotations
Evidence codes: IAGP association of genotype and phenotype

Genes annotated directly (1):
- CTLA4 (cytotoxic T-lymphocyte associated protein 4): susceptibility, IAGP PMID:18049163

Disease: Cryptogenic Cirrhosis
Identifier: DOID:9005167
Parent terms: is a liver cirrhosis
